Organism: Canis lupus familiaris
Source: Gene Ontology annotations
Aspect: biological process
Evidence codes: IBA biological aspect of ancestor

Genes annotated directly (1):
- IL2RA (interleukin 2 receptor subunit alpha): involved in, IBA

Further genes annotated to more specific terms (3):
- BTLA (B and T lymphocyte associated)
- FOXP3 (forkhead box P3)
- PHLPP1 (PH domain and leucine rich repeat protein phosphatase 1)

GO term: regulation of T cell tolerance induction
Any process that modulates the frequency, rate, or extent of T cell tolerance induction.
Identifier: GO:0002664
Synonyms: regulation of T lymphocyte tolerance induction; regulation of T-cell tolerance induction; regulation of T-lymphocyte tolerance induction
Parent terms: is a regulation of tolerance induction
Regulates: regulates T cell tolerance induction
Child terms with annotated genes: regulation of T cell anergy (2); regulation of peripheral T cell tolerance induction (1)
